Organism: Homo sapiens
Source: miEAA, miRTarBase mature

microRNAs (19):
hsa-miR-4526, hsa-miR-4645-3p, hsa-miR-4527, hsa-miR-1914-3p, hsa-miR-1236-5p, hsa-miR-423-5p, hsa-miR-6503-5p, hsa-miR-6730-3p, hsa-miR-7152-3p, hsa-miR-3663-5p, hsa-miR-5194, hsa-miR-4765, hsa-miR-6734-5p, hsa-miR-6753-3p, hsa-miR-3184-5p, hsa-miR-6738-5p, hsa-miR-3660, hsa-miR-6719-3p, hsa-miR-7107-3p

microRNA set: RPS6KL1
